GO term: secretion by cell
Species: Gallus gallus
Database: Gene Ontology annotations
Description: The controlled release of a substance by a cell.
Identifier: GO:0032940
Synonyms: cellular secretion
Parent terms: is a secretion; is a export from cell
Child terms with annotated genes: exocytosis (104); protein secretion (39); glutamate secretion (2); signal release (74); catecholamine secretion (1); secretion by lung epithelial cell involved in lung growth (1); extracellular matrix constituent secretion (1)
Aspect: biological process
Evidence codes: IEA electronic annotation

Genes annotated directly: involved in, IEA (6):
PCSK6, STX1A, STXBP3, FURIN, A0A8V0XMR8, STXBP1

Further genes annotated to more specific terms (157):
A0A8V0X654, A0A8V0Y343, A0A8V0Y4I2, A0A8V1AB59, A0A8V1ABB1, ABCA1, ADAM17, ADAM8, ADCYAP1, APOLD1, BEST1, BLOC1S6, CADPS, CADPS2, CCDC53, CHGA, CLNK, COPS5, CPLX1, CPLX2, CPLX3, CPLX4, CRHBP, DOC2B, EDN3,
EDNRB, ERP29, EXOC1, EXOC2, EXOC3, EXOC3L, EXOC3L1, EXOC3L4, EXOC4, EXOC5, EXOC6, EXOC6B, EXOC7, EXOC8, FAM129B, FAM3B, FFAR4, FGF10, FGG, FSHB, FSHR, FZD4, GNAI1, GNRH1, GPLD1,
GRP, HNF1A, HNF1B, HPS6, INHBA, KCNK7, KCNQ1, KIT, LIN7C, LOC415414, LOC422308, LOC769223, MAFA, MIA2, MIA3, MON1A, MYH10, MYH9, NAGPA, NFKBIZ, NOS2, NR3C1, NR4A3, OTOF, PARK7,
PDZD11, PLEK, PRICKLE1, PRSS12, PTPRN, PTRF, RAB10, RAB10L, RAB11A, RAB11AL, RAB11FIP1, RAB11FIP2, RAB11FIP5, RAB26, RAB31, RAB3A, RAB3C, RAB40B, RAB8A, RAB8B, RIMS1, RIMS2, RIMS3, RIMS4, RPH3A,
RPH3AL, SCAMP3, SCAMP4, SDF4, SEL1L, SELENOT, SLC18A2, SLC30A8, SNAP23, SNAP25, SNAP29, SNCG, SNX19, STEAP2, STX11, STX17, STX19, STX3, STXBP5L, SV2A, SVBP, SYK, SYN2, SYN3, SYNGR1,
SYNGR2, SYT1, SYT11, SYT13, SYT4, SYT6, SYT7, SYT8, SYT9, SYTL1, SYTL2, SYTL2L, SYTL3, SYTL4, SYTL5, TANGO2, TBX3, TGFB1, TMCO7, TMED10, TMEM167A, TMEM79, TNFAIP2, TPH1, TRAPPC11,
TVP23A, UNC13A, VAMP7, VIP, WASHC1, WLS, WNK4
